# Src family tyrosine kinases

Organism: Homo sapiens
Source: HGNC gene groups

Src family kinase is a family of non-receptor tyrosine kinases that includes nine members: Src, Yes, Fyn, and Fgr, forming the SrcA subfamily, Lck, Hck, Blk, and Lyn in the SrcB subfamily, and Frk in its own subfamily. Frk has homologs in invertebrates such as flies and worms, and Src homologs exist in organisms as diverse as unicellular choanoflagellates, but the SrcA and SrcB subfamilies are specific to vertebrates. Src family kinases contain six conserved domains: a N-terminal myristoylated segment, a SH2 domain, a SH3 domain, a linker region, a tyrosine kinase domain, and C-terminal tail   Src family kinases interact with many cellular cytosolic, nuclear and membrane proteins, modifying these proteins by phosphorylation of tyrosine residues. A number of substrates have been discovered for these enzymes. Deregulation, including constitutive activation or over expression, may contribute to the progression of cellular transformation and oncogenic activity References: PMID:15489908.

Members (9):
- LYN (LYN proto-oncogene, Src family tyrosine kinase)
- BLK (BLK proto-oncogene, Src family tyrosine kinase)
- LCK (LCK proto-oncogene, Src family tyrosine kinase)
- FGR (FGR proto-oncogene, Src family tyrosine kinase)
- SRC (SRC proto-oncogene, non-receptor tyrosine kinase)
- HCK (HCK proto-oncogene, Src family tyrosine kinase)
- FRK (fyn related Src family tyrosine kinase)
- FYN (FYN proto-oncogene, Src family tyrosine kinase)
- YES1 (YES proto-oncogene 1, Src family tyrosine kinase)

Identifier: HGNC group 1388
Parent terms: subgroup of Non-receptor tyrosine kinases
